Compound: Piromelatine
Species: Homo sapiens
Database: Probes & Drugs

Targets (4):
- HTR1A (5-hydroxytryptamine receptor 1A): agonist
- HTR1D (5-hydroxytryptamine receptor 1D): agonist
- MTNR1A (melatonin receptor 1A): agonist; drug target
- MTNR1B (melatonin receptor 1B): agonist; drug target
